# Uveal melanoma ORPHA:39044

Organism: Homo sapiens
Source: Enrichr library Orphanet Augmented 2021
Set type: genes associated with a disease
Resource: http://www.orphadata.org/

Genes (105):
- ABCA2 (ATP binding cassette subfamily A member 2)
- ACAP3 (ArfGAP with coiled-coil, ankyrin repeat and PH domains 3)
- ADAMTS10 (ADAM metallopeptidase with thrombospondin type 1 motif 10)
- ADD1 (adducin 1)
- AGO4 (argonaute RISC component 4)
- ARHGEF11 (Rho guanine nucleotide exchange factor 11)
- ATG2B (autophagy related 2B)
- ATP2B4 (ATPase plasma membrane Ca2+ transporting 4)
- ATXN7L3 (ataxin 7 like 3)
- BAP1 (BRCA1 associated deubiquitinase 1)
- BCR (BCR activator of RhoGEF and GTPase)
- BLTP1 (bridge-like lipid transfer protein family member 1)
- BRD1 (bromodomain containing 1)
- CIC (capicua transcriptional repressor)
- CICP14 (capicua transcriptional repressor pseudogene 14)
- CRAMP1 (cramped chromatin regulator 1)
- CROCC (ciliary rootlet coiled-coil, rootletin)
- CYSLTR2 (cysteinyl leukotriene receptor 2)
- DCHS1 (dachsous cadherin-related 1)
- DDX17 (DEAD-box helicase 17)
- DENND5A (DENN domain containing 5A)
- DICER1 (dicer 1, ribonuclease III)
- DLG4 (discs large MAGUK scaffold protein 4)
- DNAJC5 (DnaJ heat shock protein family (Hsp40) member C5)
- DOP1A (DOP1 leucine zipper like protein A)
- DYRK1A (dual specificity tyrosine phosphorylation regulated kinase 1A)
- FAM168A (family with sequence similarity 168 member A)
- FAM193B (family with sequence similarity 193 member B)
- FAM53B (family with sequence similarity 53 member B)
- FAM8A1 (family with sequence similarity 8 member A1)
- FOXO4 (forkhead box O4)
- GAB2 (GRB2 associated binding protein 2)
- GIGYF1 (GRB10 interacting GYF protein 1)
- GNA11 (G protein subunit alpha 11)
- GNAQ (G protein subunit alpha q)
- GPR162 (G protein-coupled receptor 162)
- GPRASP1 (G protein-coupled receptor associated sorting protein 1)
- GRAMD4 (GRAM domain containing 4)
- GTF2IP4 (general transcription factor IIi pseudogene 4)
- HDAC4 (histone deacetylase 4)
- HECTD4 (HECT domain E3 ubiquitin protein ligase 4)
- HIPK1 (homeodomain interacting protein kinase 1)
- INPP4A (inositol polyphosphate-4-phosphatase type I A)
- KBTBD11 (kelch repeat and BTB domain containing 11)
- KCTD12 (potassium channel tetramerization domain containing 12)
- KDM3A (lysine demethylase 3A)
- KDM3B (lysine demethylase 3B)
- KIAA0232 (KIAA0232)
- KIDINS220 (kinase D interacting substrate 220)
- KIT (KIT proto-oncogene, receptor tyrosine kinase)
- KLF13 (KLF transcription factor 13)
- LDB1 (LIM domain binding 1)
- LRP1 (LDL receptor related protein 1)
- LRRC4 (leucine rich repeat containing 4)
- MACF1 (microtubule actin crosslinking factor 1)
- MADD (MAP kinase activating death domain)
- MAPK1 (mitogen-activated protein kinase 1)
- MAPK8IP3 (mitogen-activated protein kinase 8 interacting protein 3)
- MSL1 (MSL complex subunit 1)
- MTMR3 (myotubularin related protein 3)
- MTURN (maturin, neural progenitor differentiation regulator homolog)
- MVB12B (multivesicular body subunit 12B)
- NEURL4 (neuralized E3 ubiquitin protein ligase 4)
- NISCH (nischarin)
- NR2C2 (nuclear receptor subfamily 2 group C member 2)
- NUMA1 (nuclear mitotic apparatus protein 1)
- OGA (O-GlcNAcase)
- PACS2 (phosphofurin acidic cluster sorting protein 2)
- PAFAH1B1 (platelet activating factor acetylhydrolase 1b regulatory subunit 1)
- PBX2 (PBX homeobox 2)
- PCNX1 (pecanex 1)
- PHF2 (PHD finger protein 2)
- PI4KA (phosphatidylinositol 4-kinase alpha)
- PIP4K2B (phosphatidylinositol-5-phosphate 4-kinase type 2 beta)
- PJA2 (praja ring finger ubiquitin ligase 2)
- PKD1 (polycystin 1, transient receptor potential channel interacting)
- PKD1P1 (polycystin 1, transient receptor potential channel interacting pseudogene 1)
- PPP1R9B (protein phosphatase 1 regulatory subunit 9B)
- PTAR1 (protein prenyltransferase alpha subunit repeat containing 1)
- RALGDS (ral guanine nucleotide dissociation stimulator)
- RAPGEF2 (Rap guanine nucleotide exchange factor 2)
- SBF1 (SET binding factor 1)
- SERINC1 (serine incorporator 1)
- SF3B1 (splicing factor 3b subunit 1)
- SGSM2 (small G protein signaling modulator 2)
- SKI (SKI proto-oncogene)
- SLC35E2B (solute carrier family 35 member E2B)
- SNRK (SNF related kinase)
- SNX30 (sorting nexin family member 30)
- SOS2 (SOS Ras/Rho guanine nucleotide exchange factor 2)
- TBC1D14 (TBC1 domain family member 14)
- THRA (thyroid hormone receptor alpha)
- TMOD2 (tropomodulin 2)
- TNKS2 (tankyrase 2)
- TOP2B (DNA topoisomerase II beta)
- TUBGCP6 (tubulin gamma complex component 6)
- USP24 (ubiquitin specific peptidase 24)
- VASH1 (vasohibin 1)
- VPS26B (VPS26 retromer complex component B)
- WDFY3 (WD repeat and FYVE domain containing 3)
- WDR82 (WD repeat domain 82)
- ZBTB18 (zinc finger and BTB domain containing 18)
- ZDHHC17 (zDHHC palmitoyltransferase 17)
- ZSWIM8 (zinc finger SWIM-type containing 8)
- ZZEF1 (zinc finger ZZ-type and EF-hand domain containing 1)
